Transcription factor: ZBTB25 (zinc finger and BTB domain containing 25)
Species: Homo sapiens
Database: ChEA3 tissue library, hematopoietic
Content: genes co-expressed with the factor in samples of this tissue

Co-expressed genes (300):
HSFY3P, CFH, KLF12, RP11-629O1.4, NIPAL2, MRPL35P2, FAM90A26, FAM90A11, AC007919.18, NPIPB11, TXNRD2, RP11-631M6.3, C22orf15, MAPRE3, RGN, TTC5, TYSND1, CH17-264B6.3, PLA2R1, SLC20A2, USP33, RP11-508N22.9, RP11-562I5.2, RP11-848P1.9, RP11-757G14.3,
CTD-2547E10.6, RP11-472I20.5, RPL21P134, USP31, SHMT1, RP11-508N22.6, SLC35B4, FARP1, PMPCA, RPS2P52, FTH1P3, ZNRF3, HNRNPH1, NBPF26, SULT1C4, GSG1L, TOMM22P6, RPL36AP48, RP11-493E3.2, SAMD8, TRA2A, RPL23AP63, GS1-388B5.5, LRRC63, SPAG9,
CTD-2192J16.17, GUCY1A1, ATP6AP1L, NPFFR1, KCTD3, STPG2, BRWD1P1, RP11-622C24.1, SLC28A2, ZDHHC23, PEX13, TSHB, ARAP2, CTD-2026D20.3, GDPD1, CTA-313A17.2, BCRP4, SLC1A6, TCF23, RHOT1, SSTR2, VSTM4, AC069513.1, RP11-444E17.6, RPL36P2,
GFOD1, RP11-12N13.1, MAS1, TMEM68, NFE2L3P1, TNNT2, SLC29A4, MYO15A, GRM4, FAM171B, FLT3LG, HS6ST1, PLPP2, PTK2, TMEM191C, CA5A, GTF2IRD1, CCDC160, PLA2G4C, HSPA9P1, USHBP1, FBXO48, DRAXIN, EXOC3L4, BCAS4,
MOGAT3, SULT2A1, GPATCH2, PIGR, PPP1R3B, RERG, KSR2, ASB18, KIR3DX1, RP11-807C20.2, ZNF92, PDZK1P1, POPDC1, RB1CC1, AC016712.1, RP11-15E18.5, GADL1, SAMTOR, ZNF385C, LDHAP4, AIMP1, TLCD2, ATP6V0D2, SCRG1, TPTE2P2,
NUP214, TIAL1, RPS2P45, TPTE2, KHDRBS2, HAMP, KLHL24, CCDC40, DNAJC5B, AASS, AP4S1, RPL23AP46, CTRC, MYH7B, C1QTNF2, RAB42, KCNJ11, FBXO17, TSPAN10, LCMT1, SH2D3A, ZNF843, AKR1C2, STYX, CD99P1,
WTIP, SCIN, RP11-178A10.3, GLB1L3, STMND1, P2RX5-TAX1BP3, TMEM130, MKRN9P, CTC-543D15.1, MGAT4C, LLNLF-187D8.1, CATSPERG, CCR4, NIM1K, ADNP, SLC31A1P1, RP11-15G8.1, ACOXL, PGAM1P11, MAPK13, RP11-268I9.1, ZNF382, PANO1, SPIRE2, PRR27,
RP11-123C21.2, RP13-198D9.4, SAMD5, AC136352.3, DACT3, S1PR3, TFAP4, NDE1P2, SLC30A7, RBM22P2, TYRO3, CNR2, NEK7, DDX25, MDS2, ADAM29, SLC13A1, ADAM22, CYP1A2, ZBTB8B, DNAL1, ZNF716, LHFPL5, PCDHA10, FRMD1,
TSLIG3C, PDE4C, RP11-286N22.8, PRELP, GGT6, RBFOX3, OTUD7B, CCNB3P1, NRXN3, FAM110D, RP11-354K4.1, ANKS4B, RP11-617J18.1, SLC25A16, HMGB3P22, SYNPO2L, NR6A1, RP11-231P20.2, ZNF793, BMPR1A, HAP1, MOBP, RP1-34L19.1, RP11-382D8.5, ERO1A,
SLC25A42, RP5-961K14.2, OSBPL10, TACC2, RIPPLY3, TSLIG1, RIMS2, CA14, KCTD19, DHTKD1, TOGARAM2, FAM186A, UBTFL11, RP3-425C14.6, EML1, PRMT6, PROSER3, TRIM73, CCDC27, DOCK8-AS1, AC009237.8, A1BG, NIPAL1, E2F3P2, KCNJ5,
PGBD5, ADRB3, GOLGA2P11, WTAP, CACNA1A, HCAR1, DSG3, AACS, LUC7L, CCDC198, STRA6, WDR31, RP13-130D24.1, IQANK1, PGBD4, RP11-229P13.2, AC110926.4, ADAMTS4, TMEM134, MARVELD3, FBXO27, EBF2, CEP126, CHST5, UGT8,
Z97634.3, ARPIN, CCDC38, SOX13, FAM3A, MPPED2, ZNF106, CTC-281F24.3, DPPA3, BNIP3P28, B3GALT1, HES2, IZUMO1, ZNF483, RGPD5, ACP7, PRKN, ZFP14, AQP6, LGSN, PCDHB1, AC073065.3, CHST6, MCF2L2, NANOG
